Organism: Homo sapiens
Source: miEAA, NPInter mature

microRNAs (4):
- hsa-miR-378i
- hsa-miR-378h
- hsa-miR-299-3p
- hsa-miR-378b

microRNA set: NONHSAG048726
